carbon-sulfur lyase activity
Mus musculus, Gene Ontology annotations

Catalysis of the elimination of hydrogen sulfide or substituted H2S.

Identifier: GO:0016846
Synonyms: carbon-sulphur lyase activity
Parent terms: is a lyase activity
Child terms with annotated genes: cystathionine gamma-lyase activity (1); holocytochrome-c synthase activity (1); lactoylglutathione lyase activity (1); leukotriene-C4 synthase activity (5); selenocysteine lyase activity (1); L-cystine L-cysteine-lyase (deaminating) activity (1); cysteine-S-conjugate beta-lyase activity (2); homocysteine desulfhydrase activity (1); L-cysteine desulfhydrase activity (1); selenocystathionine gamma-lyase activity (1)
Aspect: molecular function
Evidence codes: IEA electronic annotation

Genes annotated directly (1):
- Cenpv (centromere protein V): enables, IEA

Further genes annotated to more specific terms (11):
Hccs, Mgst2, Alox5ap, Scly, Glo1, Mgst3, Cth, Kyat3, Kyat1, Ltc4s, Gstm4
